microRNA set: Dbx2
Species: Mus musculus
Database: miEAA, miRTarBase mature

microRNAs (1):
- mmu-miR-149-5p
